Organism: Sus scrofa
Source: Gene Ontology annotations
Aspect: molecular function
Evidence codes: IBA biological aspect of ancestor; IEA electronic annotation

Genes annotated directly (1):
- DOT1L: enables, IEA; IBA

GO term: histone H3K79 methyltransferase activity
Catalysis of the reaction: S-adenosyl-L-methionine + histone H3 L-lysine (position 79) = S-adenosyl-L-homocysteine + histone H3 N6-methyl-L-lysine (position 79). This reaction is the addition of a methyl group to the lysine residue at position 79 of the histone H3 protein.
Identifier: GO:0031151
Synonyms: histone H3K79 methylase activity; histone lysine N-methyltransferase activity (H3-K79 specific); histone methylase activity (H3-K79 specific); histone methyltransferase activity (H3-K79 specific); histone-H3K79 methyltransferase activity
Parent terms: is a protein-lysine N-methyltransferase activity; is a histone H3 methyltransferase activity
Child terms with annotated genes: histone H3K79 trimethyltransferase activity (1)
